GOBP_HISTONE_MRNA_CATABOLIC_PROCESS
Mus musculus, MSigDB 2026.2.Mm, GO biological process

histone mRNA catabolic process

Exact source: GO:0071044

Members (11):
Dcp2, Ssb, Tent2, Xrn1, Atm, Mtpap, Lsm1, Tent4b, Exosc10, Exosc4, Upf1
